Organism: Homo sapiens
Source: miEAA, GO Annotations indirect mature

microRNAs (45):
- hsa-miR-125a-3p
- hsa-miR-1289
- hsa-miR-129-5p
- hsa-miR-1307-3p
- hsa-miR-139-3p
- hsa-miR-143-3p
- hsa-miR-155-5p
- hsa-miR-221-5p
- hsa-miR-3198
- hsa-miR-34a-5p
- hsa-miR-370-5p
- hsa-miR-378a-5p
- hsa-miR-3934-5p
- hsa-miR-4294
- hsa-miR-4309
- hsa-miR-4315
- hsa-miR-433-5p
- hsa-miR-4421
- hsa-miR-4433a-3p
- hsa-miR-4534
- hsa-miR-4638-5p
- hsa-miR-4708-5p
- hsa-miR-4768-3p
- hsa-miR-4770
- hsa-miR-4786-5p
- hsa-miR-4790-5p
- hsa-miR-4793-5p
- hsa-miR-4794
- hsa-miR-548e-5p
- hsa-miR-5699-3p
- hsa-miR-6075
- hsa-miR-6088
- hsa-miR-640
- hsa-miR-6502-3p
- hsa-miR-6514-5p
- hsa-miR-664a-5p
- hsa-miR-6790-3p
- hsa-miR-6821-3p
- hsa-miR-6835-3p
- hsa-miR-6879-3p
- hsa-miR-6888-5p
- hsa-miR-764
- hsa-miR-8055
- hsa-miR-8073
- hsa-miR-8082

microRNA set: Shu complex (GO:0097196)
